NFU1 (Homo sapiens): relations recorded in curated interaction databases

NFU1 interacts with ABHD10 (BioGRID) [PMID 31536960]; ACO2 (BioGRID) [PMID 27684187]; AGTRAP (IntAct/BioGRID) [PMID 25416956]; APOC1 (IntAct/BioGRID) [PMID 32296183]; APOC2 (BioGRID) [PMID 32296183]; APOC4 (IntAct/BioGRID) [PMID 32296183]; AUH (BioGRID) [PMID 32877691]; BOLA1 (IntAct) [PMID 27532772]; BOLA3 (IntAct) [PMID 27532772]; CALCOCO2 (IntAct/BioGRID) [PMID 25416956]; CDK3 (BioGRID) [PMID 35831314]; CIDEB (IntAct/BioGRID) [PMID 32296183]; CLPP (BioGRID) [PMID 31056398, 32628020]; CMTM5 (IntAct/BioGRID) [PMID 32296183]; COIL (IntAct/BioGRID) [PMID 32296183]; CS (BioGRID) [PMID 31536960, 34079125]; CUTA (BioGRID) [PMID 31536960]; DESI2 (IntAct/BioGRID) [PMID 32296183]; DLD (BioGRID) [PMID 31536960]; DUSP13A (BioGRID) [PMID 27432908]; DUSP13B (BioGRID) [PMID 27432908]; ECI1 (BioGRID) [PMID 31536960]; EPM2A (BioGRID/HPRD) [PMID 12915448]; FKBP7 (IntAct/BioGRID) [PMID 32296183]; GATD3 (BioGRID) [PMID 32877691].
NFU1 interacts with GRB2 (BioGRID) [PMID 35831314]; HIRA (BioGRID/HPRD) [PMID 11342215]; HMGCS1 (BioGRID) [PMID 31536960]; HSCB (IntAct/BioGRID) [PMID 28380382]; HSPB1 (IntAct/BioGRID) [PMID 25277244]; HTRA2 (BioGRID) [PMID 31536960]; MCUR1 (BioGRID) [PMID 32877691]; MDH1 (BioGRID) [PMID 31536960]; MDK (IntAct/BioGRID) [PMID 32296183]; MET (BioGRID) [PMID 36736316]; MORN3 (IntAct/BioGRID) [PMID 32296183]; MTG2 (BioGRID) [PMID 32877691]; NOA1 (IntAct/HPRD) [PMID 16169070]; NUCB1 (BioGRID) [PMID 35831314]; OAT (BioGRID) [PMID 31536960]; PDHA1 (BioGRID) [PMID 34079125]; PITRM1 (BioGRID) [PMID 31536960]; REXO2 (BioGRID) [PMID 31536960]; RHBDD2 (IntAct/BioGRID) [PMID 32296183]; SDCBP2 (IntAct/BioGRID) [PMID 32296183]; SH3BP4 (IntAct/BioGRID) [PMID 18654987]; SOD2 (BioGRID) [PMID 31536960]; SUCLA2 (BioGRID) [PMID 31536960]; SUCLG1 (BioGRID) [PMID 31536960]; TBCD (BioGRID) [PMID 35831314].
NFU1 interacts with TFIP11 (IntAct/BioGRID) [PMID 25416956, 32296183]; TRIM23 (IntAct/BioGRID) [PMID 25416956]; YWHAB (BioGRID) [PMID 31536960]; ZNF688 (IntAct/BioGRID) [PMID 32296183]; ZNF785 (BioGRID) [PMID 32296183]; ZSCAN5A (IntAct/BioGRID) [PMID 32296183].